EGI-1
Homo sapiens, Harmonizome dataset COSMIC Cell Line Gene CNV Profiles

Set type: cell line
Association: gene-cell line associations by copy number variation of gene across cell lines
Measurement: copy number variation by microarray

Low copy number (3):
ZNF385D, VENTXP7, BTNL3
